Organism: Mus musculus
Source: Enrichr library Allen Brain Atlas
Set type: genes expressed above or below the brain average in a brain structure
Resource: http://www.brain-map.org/

Up-regulated or higher (301):
A4gnt, Ablim1, Acbd7, Acsbg1, Adamts12, Aff1, Ahr, Alkbh4, Als2, Ankrd53, Dao, Apex2, Appl2, Arap1, Arhgap31, Arhgap33, Arhgap5, Arl11, Asb2, Asph, Astn2, Atn1, Atp2a3, Atp2b3, Atxn7l1,
B3galnt2, Bdkrb1, Boc, Btg1, C14ORF39, C15ORF27, C15ORF41, C1ORF21, C3ORF58, C8ORF76, C9ORF131, Ca4, Cadm3, Calb2, Card6, Casq2, Cbln1, Cbln3, Cd300a, Cd37, Cdc42bpa, Cdc42ep4, Cdh15, Celsr1, Cep295nl,
Cep72, Cep76, Cercam, Chd7, Cherp, Chn2, Clec16a, Cnksr3, Col18a1, Coro2b, Creg1, Cyth3, Dgkd, Dido1, Dkk4, Dnm3, Dpf3, Dusp10, Dusp5, Ece1, Elovl4, En2, Erc1, Ets1, Etv4,
Exph5, Fabp2, Fam107a, Fam107b, Fam117a, Fgf7, Foxa2, Foxh1, Frs2, Fshr, Fundc2, Fxn, Fzd7, Gabra6, Galnt13, Gata5, Gdf10, Gfm2, Git2, Gja5, Glipr1l2, Gng13, Gpr137c, Gpr142, Gpr33,
Gpr37l1, Gpr63, Gprc5c, Grid2, Grin2c, Grm4, H4c16, Hbegf, Hcn4, Hcrtr2, Hepacam, Hif3a, Hipk2, Hk2, Htr1b, Dap, Icmt, Igf2bp2, Iglon5, Il16, Il2rb, Impdh1, Inpp5b, Isx, Itpripl2,
Kcna10, Kcnc1, Kcnk10, Kcnt1, Khnyn, KIAA0247, KIAA1377, KIAA2026, Kitl, Klf4, Lgi4, Lgr4, Lgr6, Lhx1, Limd1, Lin7a, Lnx2, LOC100507656, Lrch1, Lrrc18, Lrrc32, Man2a2, Marchf4, Max, Mesp2,
Mmp24, Mmp25, MORC2, Mpp7, Mpzl1, Ms4a13, Mst1r, Mtus1, Mybpc3, Myod1, Nat8b-ps, Nbr1, Neurod1, Nfatc4, Nfe2, Nfia, Nherf1, Nipal4, Nobox, Npas3, Odf2, Opn3, Or51b6, Paqr6, Patl1,
Pax3, Pax6, Pcdhgb4, Pcdhgc3, Pcgf2, Pcp2, Pcsk6, Pde5a, Pelp1, Pepd, Phactr4, Phc2, Pim1, Pitpnm1, Pkp3, Pla2g2e, Pla2g2f, Plcb3, Plxdc1, Pogk, Pomc, Pon3, Pou5f1, Ppp6r2, Prdm16,
Prex2, Prokr1, Prpf38b, Prune2, Psd2, Pspc1, Ptch1, Ptprb, Ptprm, Ptprr, Ptprz1, Pycr1, Rasal3, Rcor2, Rdh11, Reln, Rgl3, Rgs3, Rnf43, Rpgrip1, Rprd1b, Rps6ka1, Rps6ka5, Rsph6a, Rtel1,
Rundc3b, Scnm1, Sebox, Sec14l2, Selenom, Selenon, Sgcg, Sh2d1b1, Six2, Slc1a6, Slc20a2, Slc22a4, Slc35c1, Slc4a4, Slc9a3, Slc9a5, Smarcd2, Smc1b, Smg1, Snai1, Snai2, Sned1, Snrk, Sox14, Specc1,
Sphk2, Srgap2, Srpk3, Ssh2, St3gal2, St8sia2, Stap2, Stk17b, Stk32b, Stmn2, Strc, Strn3, Stx1b, Syne1, Syvn1, Tbx10, Tcof1, Tex13a, Tex261, Tfpi2, Them4, Timp4, Tjp2, Tmc8, Tmem109,
Tmem145, Tmem154, Tmem177, Tmem234, Tmem91, Tnc, Tor3a, Tpst2, Triobp, Trpc3, Ubn2, Unc119b, Unk, Vasn, Wnt3, Wscd2, Zbtb46, Zfp219, Zfp36l1, Zfp488, Zfp641, Zfp687, Zic1, Zic2, Zmiz1,
ZNF717

Down-regulated or lower (300):
Abcd1, Acsl1, Actr10, Adck1, Agl, Agpat4, Akap11, Akt1, Alg5, Amotl1, Angel2, Angptl3, Ankrd24, Ap2m1, Apc, Hap1, Arf5, Armcx2, Arvcf, Atg5, Atp2b4, Atp5mf, Blvra, Bpgm, Btrc,
C11ORF57, C11ORF73, C12ORF50, C15ORF57, C8ORF34, Cab39, Cacna1b, Cacna2d1, Cacnb3, Capn7, Carmil3, Cbln2, Ccdc124, Cd200, Cdk4, Cdk9, Cdkn2c, Cela1, Cer1, Chd5, Chrm3, Chrna2, Chrna7, Chst1, Cmas,
Col16a1, Col24a1, Col6a2, Cox19, Cox4i1, Cox7a2, Cox7a2l, Cpa4, Cpne6, Cpsf2, Creg2, Crhbp, Crtac1, Csmd3, Csnk1e, Cyp51, Ddhd1, Ddx39a, Dkk3, Dpysl2, Dpysl5, Drc3, Dusp19, Dynll1, Elavl2,
Eml2, Enah, Enpp5, Erbb4, Erh, Erlin1, Evl, Exosc5, F8, FAM205A, Fam50a, Fam98c, Fbxo25, Fcho1, Fcho2, Fdps, Frat1, Fstl5, Fto, Fzd6, Gabra3, Gabrg3, Galns, Galntl6, Gan,
Gfra1, Gpc1, Gpx4, Grin3a, Gstm3, Gtpbp4, H2az1, Hdac11, Hdac3, Hmgb4, Hsd17b11, Hsf4, Ica1l, Ids, Insyn2a, Ipo4, Irx3, Jam3, Keap1, Kif1a, Mpp1, Klhdc8a, L1cam, Lin7b, Lingo1,
Lmna, Lrrc7, Lta4h, Ly6h, Map2k4, Mapk11, Mapk8ip3, Marcksl1, Matk, Med11, Meis2, Mest, Mospd3, Pfn2, Mrm2, Msl3, Mycbp2, Myl6, Nap1l2, Neto1, Nfrkb, Nme5, Nol12, Nol6, Nop56,
Nova1, Nrp2, Nrsn1, Nsun2, Ntpcr, Nxf1, Obi1, Olfm2, Oprl1, Oscp1, Pafah1b2, Pak3, Pam, Pcdh11x, Pcdh19, Pcdh7, Pdlim7, Pfdn5, Pglyrp1, Pgrmc1, Phka2, Pink1, Pla2g6, Plcl1, Pld3,
Plekhb2, Pnlip, Ppia, Ppp1r1a, Prkacb, Prmt1, Psma7, Ptprn, Rab27b, Ralbp1, Ralyl, Rasa1, Rasgrf1, Rasgrf2, Rcan2, Rcc2, Rcn2, Rdx, Reep5, Resp18, Rgs11, Rgs17, Rgs4, Rhob, Riok2,
Rnd2, Rnpep, Robo1, Rpap3, Rpl10, Rpl15, Rpl23, Rpl24, Rpl27a, Rpl35a, Rpl5, Rpl6, Rpl7a, Rpl8, Rps11, Rps16, Rps19, Rps21, Rps23, Rps28, Rps6, Rps8, S100pbp, Scarb2, Sec61a2,
Sem1, Sema3c, Senp7, Sez6l2, Sgsm1, Shoc2, Slc17a6, Slc22a17, Slc25a11, Slc25a12, Slc6a7, Slc7a4, Smurf1, Snapc1, Snca, Sntg1, Sod1, Srp72, St3gal1, Stard3nl, Stard4, Stau2, Stmn1, Stx16, Stxbp6,
Sumo1, Swi5, Tbc1d14, Tcea2, Tceal6, Tceal9, Tctn3, Tdrd7, Tfcp2, Thap4, Tmem126a, Tmem179, Tmem183a, Tmem39a, Tmtc4, TNFRSF10A, Tnfrsf14, Tppp, Tra2b, Trerf1, Trex1, Tro, Trp53bp1, Tsn, Tsr2,
Ttc3, Ttc7, Tubgcp3, Txndc12, Txndc5, Uchl1, Ugdh, Uqcrc1, Usp11, Vcp, Vgf, Vsnl1, Vstm2b, Wdr35, Wdr47, Wdr6, Wrnip1, Ylpm1, Zcchc12, Zdbf2, Zfyve16, ZNF483, ZNF773, Zscan21, Zswim6

Set: Crus 2, molecular layer
